Transcription factor: ZNF296 (zinc finger protein 296)
Species: Homo sapiens
Database: ChEA3 tissue library, lymphatic
Content: genes co-expressed with the factor in samples of this tissue

Co-expressed genes (300):
CNR2, ASB18, EXD1, AC007040.11, PRSS27, RP11-514O12.4, EFL1P1, RP11-212P7.1, SETP5, GPR157, CCDC27, TMEM170B, ASB1, FOXK1, ZNF821, CAMK1D, EMC3-AS1, ZBTB7A, NIF3L1, RP11-648O15.1, REM2, PPP1R14D, C1orf52, TMEM213, NOL9,
KLHL2P1, EEF1A1P5, MYCBPAP, AC069368.3, MAVS, PRMT3, ZSCAN22, CRIPTOP6, MPP4, NEK6, TMEM107, ZNF716, RPS7P11, FSD2, MKNK2, WDR37, AGBL3, CTC1, NPM1P14, MSS51, PLPPR3, ASPDH, PHF21A, PHACTR1, DKC1,
C1orf167, DORIP1, CFAP157, KIF3A, ACP2, TCEA1P4, RARB, PLEKHA3P1, CTAGE15, DNM3, SMYD4, TMEM212, IL6R, AC006014.8, ANKRD34A, RPL7P32, ANKRD33B, MCEMP1, PIGHP1, PLPP2, TMEM154, RP11-290L1.4, DOK7, ABC13-47656900H15.1, TLR6,
NDUFS7, MIGA1, TAGLN2P1, NIFKP4, CRTC1, SIDT2, XXBAC-BCX360G3.2, XXBAC-BPG554J19.2, MTHFR, G6PC2, AP5B1, STK40, RAB1C, ATP8A2P2, PROCA1, KRT8P48, XXBAC-BPG541D20.6, WIZP1, RPRD2, RP11-488C13.1, RABGGTB, HNRNPA3P4, HRH4, CCDC74BP1, PGPEP1L,
MTND5P24, CTD-2554C21.1, AC005488.11, RP11-124D2.7, RP11-104G3.7, SYS1-DBNDD2, RP4-778K6.1, RP11-438L7.3, RPL21, RASSF2, CDC5L, RP11-39C10.1, UST, IGLV1-36, MXRA5Y, SCAND3, NUS1P1, TRO, RPL23A, AC004980.7, MDGA1, RACK1, LIPN, VN1R2, HES7,
FBXW2, C19orf48P, ST8SIA4, TBX6, ZC3HAV1, AC007229.3, ERVFRD-3, MRPL37P1, ZBTB39, ERN2, RP11-701H24.9, FAABTP, SYN3, RPL5P4, RP11-47G11.2, MTCO1P2, RANBP1, SPPL2B, PANK2, NR2C2, ZGPAT, CTD-2006C1.13, RP11-177C12.1, LIPT1, ZNF554,
TLE3, C12orf76, PSTK, ADCY3, CSKMT, CDSN, HTT, RNF24, EFCAB13, SEMA4D, RP11-12P19.2, SIAE, HSD17B1, NPM1P33, AREL1, CUL3, SNX22, SIX3, DAPP1, PMS2P1, TRIM25, PILRA, STAG3L1, CH17-64J14.4, RLIMP2,
ZNF106, IL10RB, DPP9, GS1-124K5.12, ATXN7L2, POU2F1, DOCK8-AS1, TMEM268, RP11-330H6.5, ZMYM2, SLC36A1, ARHGEF18, COX7C, CCAR1, SIGLEC28P, YIPF6, IGKV2D-19, DSTYK, SETD1B, ARL11, PIGPP4, RP11-589C21.1, FFAR2, FOXO1, HPS6,
RP4-775C13.2, EWSR1, UBAP2L, ALG9, AAK1, TPMTP1, TMEM169, TLR7, RP1-321E8.4, PIKFYVE, MTF1, CYP4F22, PAFAH1B1, PDK3, SMIM1, SLC26A8, TESMIN, RP11-61G24.1, MORN3, SLC2AXP1, UBE4B, IMPG2, BAZ2A, MRPS21P2, SYVN1,
ING1, RP5-1106H14.1, NDUFS5P6, AC006130.4, TAF1D, ARID3A, MTO1, AC087499.8, PTAFR, COL9A1, TMC5, PLD4, GOT2P5, HSFY7P, HSFY8P, RP11-440L16.1, RPS29P28, LLNLF-173C4.1, RP1-209B9.2, RP11-1360M22.10, MIEF2, RP11-56P9.11, OFD1P9Y, RP11-169I9.2, TRMT112P1,
ZNF861P, AC009892.5, MRPL42P3, ACBD7, BRWD3, CTD-2533K21.2, AC010655.1, RP11-810P12.6, XXBAC-BCX105G6.11, CTC-394G3.2, LMTK2, PTPN6, RP11-501H19.2, OR7D2, CTD-2007F2.1, RASGRP4, FAM197Y1P, RP11-572C15.3, RP11-7G12.2, UNC93B1, GRK2, HMGN1P34, RP11-213N20.1, RP11-677O4.5, TOMM22P3,
RPL21P38, GS1-466O4.5, KB-1125A3.14, RP11-856M7.7, FAM90A8, RP11-275O4.4, AC139085.2, RP11-484M3.5, RP11-762N20.1, CTC-369M3.1, TNRC6B, RBMY3AP, CD37, ZNF652, CTD-2538G9.3, RP11-284L19.1, RP1-90J4.2, RP3-449O17.1, SLC2A13P1, RP11-292K15.2, RP1-200G19.1, RP11-507J18.1, BRD9P1, GNRHR2, DBIP1
